Set: MP_REDUCED_LONG_TERM_POTENTIATION
Species: Mus musculus
Database: MSigDB 2026.2.Mm, Mammalian Phenotype Ontology
Description: less than the normal persistent robust synaptic response induced by synchronous stimulation of pre- and postsynaptic cells
Exact source: MP:0001473

Members (146):
Camk2b, Tamalin, Lepr, Slc24a2, St8sia4, Raver1, Ppp1r1a, Camk2a, Mtnr1b, Wwc1, Phf21b, Sp4, Gripap1, Serpine2, Arhgef6, Syngap1, Neto1, App, Pak1, Nrxn3, Grm5, Oprm1, Thy1, Psap, Efna3,
Fgf14, Creb1, Nsun5, Sct, Mapk3, Pak3, P2rx4, Pak2, Rps23rg1, Grik3, Atrx, Grin2a, Calhm2, Tspan6, Kif17, Stx1a, Akap5, Ntrk2, Dpysl4, Ptger2, Shank3, Arc, Rims1, Snca, Mmp9,
Doc2a, Ctnnb1, Ptma, Nr2f1, Add2, Tnc, Mapt, Rarb, Srr, Esr2, Kalrn, Nsmf, Caln1, Ythdf1, Lhx5as1, Trpc5, Grik2, Zdhhc7, Grin2b, Cybb, Cdk5r1, Sctr, Calb2, Ajap1, Grn,
Cnga2, Prkcg, Ppp1r9a, Kcnn2, Lrp8, Sf3b2, Prnp, Adcy3, Pten, Chst10, Cpne6, Shisa7, Plat, Rock2, Synpo, Gria1, Atxn1, Elfn1, Shank2, Crbn, Tmem35a, Slc17a7, Ccdc88a, Fmr1, Jade2,
Cplx2, Dgkb, Vldlr, Cacng8, Ube3a, Adcyap1r1, Pink1, Rasgrf1, Trpv1, Grin1, Prkacb, Sipa1l2, Clptm1, Ftsj1, Grm1, Epha4, Srcin1, Ncf1, Fzr1, B3gat1, Cacna1b, Efnb3, Tspan7, Mapk9, Gabbr1,
Trib2, Dgke, Mecp2, Prkar1b, Spred1, Usp14, Ksr1, Lrrc4b, Mbnl2, Itm2b, Fyn, Pdzd8, Htr2c, Prrt1, Disc1, Igsf11, Bdnf, Adcy2, Vdac1, Phf8, Thrb
